Disease: Marfan syndrome
Species: Mus musculus
Database: Alliance of Genome Resources disease annotations
Description: A connective tissue disease that is characterized by tall stature, elongated extremities, mitral valve prolapse, aortic dilatation, aortic dissection, and subluxation of the lens.
Identifier: DOID:14323
Synonyms: Marfan's syndrome; Marfans syndrome; Marfan syndrome, type I; MFS; MFS1
Parent terms: is a bone development disease; is a congenital heart disease; is a syndrome; is a aortic disease; is a eye disease; is a genetic disease; is a Multiple Abnormalities
Child terms with annotated genes: Loeys-Dietz syndrome (9); syndromic X-linked intellectual disorder Lujan-Fryns-type (1)
Evidence codes: IEA electronic annotation; TAS traceable author statement

Associated genes (17):
- Acvr2a (activin receptor IIA): implicated via orthology, IEA based on daf-4 (Cel)
- Acvr2b (activin receptor IIB): implicated via orthology, IEA based on daf-4 (Cel)
- Bmp2 (bone morphogenetic protein 2): implicated via orthology, IEA based on dbl-1 (Cel)
- Bmp4 (bone morphogenetic protein 4): implicated via orthology, IEA based on dbl-1 (Cel)
- Bmp5 (bone morphogenetic protein 5): implicated via orthology, IEA based on dbl-1 (Cel)
- Bmp6 (bone morphogenetic protein 6): implicated via orthology, IEA based on dbl-1 (Cel)
- Bmp7 (bone morphogenetic protein 7): implicated via orthology, IEA based on dbl-1 (Cel)
- Fbn1 (fibrillin 1): implicated, TAS (Fbn1<tm1Hcd>) PMID:15254584; TAS (Fbn1<tm1Hcd>) PMID:15546004; TAS (Fbn1<tm1Lper>) PMID:21152435; 3 more | implicated via orthology, IEA based on FBN1 (Hsa), fbn1 (Dre), mua-3 (Cel); IEA based on FBN1 (Hsa)
- Fbn2 (fibrillin 2): implicated via orthology, IEA based on fbn3 (Dre), mua-3 (Cel)
- Matn3 (matrilin 3): implicated via orthology, IEA based on mua-3 (Cel)
- Mmp12 (matrix metallopeptidase 12): marker via orthology, IEA based on MMP12 (Hsa)
- Mmp14 (matrix metallopeptidase 14 (membrane-inserted)): marker via orthology, IEA based on MMP14 (Hsa)
- Mmp2 (matrix metallopeptidase 2): marker via orthology, IEA based on MMP2 (Hsa)
- Mus81 (MUS81 structure-specific endonuclease subunit): implicated, TAS (Mus81<tm1Esse>) PMID:17293478
- Ski (ski proto-oncogene): implicated via orthology, IEA based on SKI (Hsa)
- Tgfbr2 (transforming growth factor, beta receptor II): implicated via orthology, IEA based on TGFBR2 (Hsa); IEA based on daf-4 (Cel)
- Timp2 (tissue inhibitor of metalloproteinase 2): marker via orthology, IEA based on TIMP2 (Hsa)

Shown not to apply (1):
- Fbn1 : not implicated, TAS (Fbn1<tm3.2Lysa>) PMID:22242013

Further genes annotated to more specific terms (9):
Med12, Ormdl1, Smad2, Ormdl3, Tgfbr1, Tgfb3, Smad3, Ormdl2, Tgfb2
